Disease: Enterovirus Infections
Species: Homo sapiens
Database: DisGeNET, all sources
UMLS: C0014378
Class: Disease or Syndrome

Score 0.3 or more (6):
MGAT5, ST3GAL1, ST3GAL4, SLC22A4, COG1, COG5

Score 0.1 to 0.3 (2):
SCARB2, IFIH1

Score below 0.1, mostly text-mined (229):
PI4KB, ACBD3, IL6, CXCL8, PTGS2, CA10, CSF2, GAD2, IFNG, CXCL10, LAMC2, CCL2, SELPLG, VIM, NLRP3, HLA-DQB1, INS, NTSR1, OSBP, TLR3, TNF, GBF1, CASP3, CAT, CFTR,
CHN1, CPT2, CRP, CXADR, DMD, EIF4G1, EPHB2, GBA1, GBA1LP, HLA-DRB1, HNRNPD, ICAM1, IFNA1, IFNA13, IFNB1, IL1B, GNE, NT5E, OAS3, MAPK1, MAPK3, STAT3, NR4A3, AIM2, TDP2,
CCDC88A, MAVS, RSAD2, MYMX, ACHE, ADRB1, SLC25A4, SLC25A6, ANXA2, AQP4, ARF1, B2M, CA5A, CASP1, CAV1, CAV2, CD14, CD48, CD68, CDK1, CDKN3, CISH, CCR5, CPE, CRK,
CRYAB, MAPK14, CSTF2, CD55, DECR1, EGR1, EIF4G2, FCGRT, FUT4, G6PD, GAD1, CBLIF, GLUL, HLA-A, HLA-C, HLA-DQA1, HMGB1, HNRNPA1, HNRNPC, HSPA8, HSPB1, HSPB2, IGFALS, IGHG3, IL2,
IL7, IL10, IL17A, IRF3, KPNA1, LGALS1, LGALS3, LIG4, NBR1, MBL2, MT-CO2, NOS3, OAS2, ODC1, PHB1, PIK3CA, PIK3CB, PIK3CD, PIK3CG, PI4KA, PITX1, PMP22, POLD1, PRKAR1A, MAP2K7,
PSMD2, PTEN, PTPRN, PVR, NECTIN1, RAC2, RALGDS, PLAAT4, RREB1, SARS1, SH3GL1, SOD1, SOX9, SRF, SSTR3, STAT1, STAT2, STAU1, ICAM5, TLR4, TRAF6, UBE2V1, UNG, USP4, VCP,
VDR, VIPR1, WARS1, XBP1, AIMP2, KHSRP, SOCS1, BECN1, RAB11A, SQSTM1, MBD2, HSPB3, TRIP11, GRAP2, EDEM1, HNRNPDL, WARS2, CFDP1, CXCL13, AHSA1, KHDRBS1, PROKR1, FASTK, PLAAT3, FSTL1,
ATF6, ATG4B, ZNF629, TNFRSF13B, RNF19A, SAMHD1, POLDIP2, SLC17A5, BLNK, GEMIN4, ADA2, IL17D, TLR9, SARS2, PINX1, GSDMB, ZNF253, METTL3, ZC3HAV1, UGGT1, KLHL12, APOBEC3G, ERVK-6, PJA1, NBEAL1,
ARMH3, ZNF436, UNC93B1, KREMEN1, SETD3, ARRDC4, IL17F, C1QTNF6, ZNF569, IL27, CLEC9A, ZNF763, PEDS1, PEDS1-UBE2V1, SERPINA13P, MIRLET7C, MIR127, MIR146A, MIR197, MIR21, MIR302A, MIR30A, MIR362, MIR545, HNRNPA1P10,
C20orf181, MIR4516, MTCO2P12, ERVK-32
